GO term: histamine receptor activity
Species: Gallus gallus
Database: Gene Ontology annotations
Description: Combining with histamine to initiate a change in cell activity. Histamine is a physiologically active amine, found in plant and animal tissue and released from mast cells as part of an allergic reaction in humans.
Identifier: GO:0004969
Parent terms: is a G protein-coupled amine receptor activity
Aspect: molecular function
Evidence codes: IBA biological aspect of ancestor; IEA electronic annotation

Genes annotated directly (3):
- A0A8V1A7R6: enables, IEA
- HRH2 (histamine receptor H2): enables, IEA
- LOC427545 (histamine H3 receptor): enables, IEA

Genes annotated directly: enables, IEA; IBA (4):
- HRH1 (histamine receptor H1)
- HRH3 (histamine receptor H3)
- HRH4 (histamine receptor H3)
- LOC428525 (histamine H3 receptor-like)
